Organism: Homo sapiens
Source: Enrichr library Rummagene transcription factors
Set type: gene sets mined from supplementary tables of open-access papers
Resource: https://rummagene.com/

Genes (24):
AMY1B, CD248, GCDH, AMY2A, AMY1C, B4GALT6, F10, LILRA6, LILRA4, LILRB1, AMY2B, SERPINF1, LILRA2, LILRA1, LILRB5, LY75-CD302, F7, LY75, LILRB2, LRP8, AIF1, ACE, LILRA3, AMY1A

Gene list: PMC9646482-mmc16.xlsx-ST16B AA-specific-Unnamed 2 TEAD1
Study: PMC9646482
